# thiamine pyrophosphate binding

Organism: Sus scrofa
Source: Gene Ontology annotations
Aspect: molecular function
Evidence codes: IBA biological aspect of ancestor; IEA electronic annotation

Binding to thiamine pyrophosphate, the diphosphoric ester of thiamine. Acts as a coenzyme of several (de)carboxylases, transketolases, and alpha-oxoacid dehydrogenases.

Genes annotated directly (3):
- HACL1 (2-hydroxyacyl-CoA lyase 1): enables, IEA; IBA
- TKTL2 (transketolase like 2): enables, IBA
- TKTL1 (transketolase like 1): enables, IBA

Genes annotated directly: enables, IEA (4):
- OGDHL (oxoglutarate dehydrogenase L)
- HACL2 (2-hydroxyacyl-CoA lyase 2)
- DHTKD1 (dehydrogenase E1 and transketolase domain containing 1)
- OGDH (oxoglutarate dehydrogenase)

Identifier: GO:0030976
Synonyms: aneurine pyrophosphate binding; cocarboxylase binding; diphosphothiamin binding; thiamin pyrophosphate binding; TPP binding
Parent terms: is a vitamin binding; is a anion binding; is a cation binding; is a quaternary ammonium group binding; is a heterocyclic compound binding; is a sulfur compound binding
